Organism: Homo sapiens
Source: Harmonizome dataset GeneRIF Biological Term Annotations
Set type: biological term
Association: gene-biological term associations from literature-supported statements describing functions of genes
Measurement: association by literature curation

Genes (7):
ACE, CYP1A1, ERBB2, HES1, S100A4, SLC2A1, TP53

Set: gall
